Organism: Homo sapiens
Source: Enrichr library Elsevier Pathway Collection
Set type: genes taking part in a curated pathway
Resource: http://www.transgene.ru/disease-pathways/

Genes (67):
- MAP2 (microtubule associated protein 2)
- CHRM1 (cholinergic receptor muscarinic 1)
- CASP8 (caspase 8)
- NFATC2 (nuclear factor of activated T cells 2)
- LRP1 (LDL receptor related protein 1)
- CASP3 (caspase 3)
- RYR3 (ryanodine receptor 3)
- LRP8 (LDL receptor related protein 8)
- CDK5 (cyclin dependent kinase 5)
- CASP9 (caspase 9)
- CASP10 (caspase 10)
- HSD17B10 (hydroxysteroid 17-beta dehydrogenase 10)
- ATP2A2 (ATPase sarcoplasmic/endoplasmic reticulum Ca2+ transporting 2)
- RAF1 (Raf-1 proto-oncogene, serine/threonine kinase)
- MMP9 (matrix metallopeptidase 9)
- ITPR1 (inositol 1,4,5-trisphosphate receptor type 1)
- TGM2 (transglutaminase 2)
- CYCS (cytochrome c, somatic)
- RELN (reelin)
- MAPK1 (mitogen-activated protein kinase 1)
- CAT (catalase)
- MCU (mitochondrial calcium uniporter)
- GSK3B (glycogen synthase kinase 3 beta)
- ATP2A3 (ATPase sarcoplasmic/endoplasmic reticulum Ca2+ transporting 3)
- BAX (BCL2 associated X, apoptosis regulator)
- EIF2AK3 (eukaryotic translation initiation factor 2 alpha kinase 3)
- APBB1 (amyloid beta precursor protein binding family B member 1)
- PLG (plasminogen)
- PPP2CB (protein phosphatase 2 catalytic subunit beta)
- MME (membrane metalloendopeptidase)
- SNCA (synuclein alpha)
- IL1B (interleukin 1 beta)
- PSEN1 (presenilin 1)
- TP53 (tumor protein p53)
- SORL1 (sortilin related receptor 1)
- KAT5 (lysine acetyltransferase 5)
- SHC1 (SHC adaptor protein 1)
- FADD (Fas associated via death domain)
- NOS1 (nitric oxide synthase 1)
- ERN1 (endoplasmic reticulum to nucleus signaling 1)
- BACE1 (beta-secretase 1)
- HSPB1 (heat shock protein family B (small) member 1)
- IDE (insulin degrading enzyme)
- IL6 (interleukin 6)
- BECN1 (beclin 1)
- ADAM10 (ADAM metallopeptidase domain 10)
- BID (BH3 interacting domain death agonist)
- MAP2K1 (mitogen-activated protein kinase kinase 1)
- ECE1 (endothelin converting enzyme 1)
- CDK5R1 (cyclin dependent kinase 5 regulatory subunit 1)
- ACE (angiotensin I converting enzyme)
- BAD (BCL2 associated agonist of cell death)
- CHRNA7 (cholinergic receptor nicotinic alpha 7 subunit)
- GRB2 (growth factor receptor bound protein 2)
- CALHM1 (calcium homeostasis modulator 1)
- TNF (tumor necrosis factor)
- ATF6 (activating transcription factor 6)
- APP (amyloid beta precursor protein)
- ATP2A1 (ATPase sarcoplasmic/endoplasmic reticulum Ca2+ transporting 1)
- MAPT (microtubule associated protein tau)
- APOE (apolipoprotein E)
- ENDOG (endonuclease G)
- MAPK14 (mitogen-activated protein kinase 14)
- TNFRSF1A (TNF receptor superfamily member 1A)
- AIFM1 (apoptosis inducing factor mitochondria associated 1)
- GPX1 (glutathione peroxidase 1)
- SOS1 (SOS Ras/Rac guanine nucleotide exchange factor 1)

Gene set: Alzheimer's Disease
